Phospholipase C-mediated cascade; FGFR3
Homo sapiens, miEAA, miRPathDB Reactome mature

microRNAs (8):
- hsa-miR-140-5p
- hsa-miR-152-3p
- hsa-miR-302b-5p
- hsa-miR-302d-5p
- hsa-miR-433-3p
- hsa-miR-4643
- hsa-miR-483-3p
- hsa-miR-7109-3p
